# rip

Organism: Homo sapiens
Source: Harmonizome dataset GeneRIF Biological Term Annotations
Set type: biological term
Association: gene-biological term associations from literature-supported statements describing functions of genes
Measurement: association by literature curation

Genes (31):
- APBB2 (amyloid beta precursor protein binding family B member 2)
- BIRC2 (baculoviral IAP repeat containing 2)
- BIRC3 (baculoviral IAP repeat containing 3)
- CASP8 (caspase 8)
- CASP9 (caspase 9)
- CD44 (CD44 molecule (IN blood group))
- CFLAR (CASP8 and FADD like apoptosis regulator)
- CXADR (CXADR cell adhesion molecule)
- CYLD (CYLD lysine 63 deubiquitinase)
- DCAF1 (DDB1 and CUL4 associated factor 1)
- FADD (Fas associated via death domain)
- IL1R1 (interleukin 1 receptor type 1)
- MAP3K3 (mitogen-activated protein kinase kinase kinase 3)
- MAP3K7 (mitogen-activated protein kinase kinase kinase 7)
- MMP9 (matrix metallopeptidase 9)
- NFKB1 (nuclear factor kappa B subunit 1)
- OPTN (optineurin)
- PLAUR (plasminogen activator, urokinase receptor)
- PTEN (phosphatase and tensin homolog)
- RIPK1 (receptor interacting serine/threonine kinase 1)
- RIPK3 (receptor interacting serine/threonine kinase 3)
- RNF216 (ring finger protein 216)
- SIRT3 (sirtuin 3)
- TNF (tumor necrosis factor)
- TNFAIP3 (TNF alpha induced protein 3)
- TNFRSF10B (TNF receptor superfamily member 10b)
- TNFRSF1A (TNF receptor superfamily member 1A)
- TNFRSF1B (TNF receptor superfamily member 1B)
- TNFSF10 (TNF superfamily member 10)
- TP53 (tumor protein p53)
- TRAF6 (TNF receptor associated factor 6)
